Phenotype: Cor triatriatum
Species: Homo sapiens
Database: Human Phenotype Ontology gene annotations
Description: The presence of an additional membrane in the left or right cardiac atrium which results in the subdivision of the affected atrium (and thus in total three atria, whence the name).
Identifier: HP:0010774
Synonyms: Triatrial heart
Parent terms: is a Abnormal cardiac atrium morphology
Child terms with annotated genes: Cor triatriatum sinister (2)

Genes with this phenotype in their diseases (3):
- HYAL2 (hyaluronidase 2): Muggenthaler-Chowdhury-Chioza syndrome (OMIM:621063, 1/6)
- IFT56 (intraflagellar transport 56): biliary, renal, neurologic, and skeletal syndrome (OMIM:619534, 1/6)
- G6PC3 (glucose-6-phosphatase catalytic subunit 3): autosomal recessive severe congenital neutropenia due to G6PC3 deficiency (OMIM:612541, 1/12)

Further genes annotated to more specific terms (2):
- MYRF (myelin regulatory factor)
- TBX5 (T-box transcription factor 5)
